Organism: Rattus norvegicus
Source: Gene Ontology annotations
Aspect: biological process
Evidence codes: ISO sequence orthology

Genes annotated directly (1):
- Comt (catechol-O-methyltransferase): acts upstream of or within, ISO

Further genes annotated to more specific terms (44):
Dao, Hprt1, Ddc, Tgfb2, Sncb, Cyp2d4, Agtr2, Atp7a, Slitrk1, Sult1a1, Grin2a, Tomt, Ly6e, Epas1, Npr1, Akr1b1, Ednra, Kl, Myo5a, Sncaip, Dbh, Rnf180, Gch1, Insm1, Th,
Aldh2, Agtr1a, Drd2, Gata3, Gnat2, Nr4a2, Mdga1, Ndufs4, Rtl4, Maoa, Gpr37, Hand2, Slc6a3, Snca, Spr, Prkn, Slc1a1, Crhr2, Pnmt

GO term: catechol-containing compound metabolic process
The chemical reactions and pathways involving a compound containing a pyrocatechol (1,2-benzenediol) nucleus or substituent.
Identifier: GO:0009712
Parent terms: is a phenol-containing compound metabolic process
Child terms with annotated genes: catecholamine metabolic process (45); catechol-containing compound biosynthetic process (21); catechol-containing compound catabolic process (7)
